ELK3 (ETS transcription factor ELK3)
Homo sapiens, ChEA3 tissue library, fibroblast

Content: genes co-expressed with the factor in samples of this tissue

Co-expressed genes (300):
EMP1, NT5E, CAPN2, RGMB, VIM, RASA3, MSN, ANPEP, ABLIM3, PXN, ARHGAP22, PRRX1, SEMA7A, TPM4, XYLT1, FN1, ITGB1, TIMP2, KIAA1549L, TFDP1, LRRC8C, SERPINE1, USP12, FAM120A, ZMIZ1,
PICALM, SPRY2, MMP14, PPP1R18, FOSL1, NRP1, TRAM2, SMTN, CREB3L2, PPFIBP1, TSLIG3A, KCNMA1, FAM167A, COL6A3, ARHGDIA, NIBAN2, ETS1, ITPRIP, EPHB1, MYOF, ITGA5, PAK2, FAM180A, RIPOR1, CCND1,
STEAP3, CD109, SKI, MICAL2, SLAIN2, ERGIC1, PTGS1, WIPF1, BACE1, ITPR3, DCBLD2, COL6A1, CORO1C, STX1A, IQGAP1, TWF1, YAP1, AC073621.2, TGFBR2, SETD7, MAP4K4, ANTXR2, GNPNAT1, DLGAP4, RFX8,
SPRED2, ACTR2, HMGA1P1, PITRM1, FRMD6, EIF4G2, ANO6, AIDA, LOX, KIRREL1, COL6A2, SZRD1, APPL2, RIN3, CLMP, PHC2, PACS1, OXSR1, LRRC15, RALB, EGFR, MARCHF4, PPP2CB, PEA15, CD68,
ST3GAL4, SCARA3, BCAR3, SAMD4B, ELF4, CORO2B, SPHK1, PTPN21, CTSB, SLC38A12, BIRC2, PALM2AKAP2, FURIN, PRKACA, ATP2B4, ARHGAP21, UBL3, E2F7, GREM1, SERTAD2, ARCN1, MARVELD1, GAS2L1, GNG12, NPTX2,
SCARF2, SH3BP5L, PCDHGC3, RAB11FIP5, COTL1, MAP2K3, LRRC59, TMEM131, KITLG, ZHX3, CEP170, CSGALNACT2, NTSR1, KPNA3, ASPH, BCAP29, SH2B3, TGFB1, AC008522.1, RASSF8, SRPRA, NID1, MAPKAPK2, GNB1, FKBP1A,
CAST, RPS6KA4, PCDHGA12, HERC3, ERLIN1, MTPN, MYO9B, RP5-877J2.1, MBNL1, UAP1, ACVR1, DLST, PSMD2, GBE1, FOXJ2, SIPA1L3, AC006449.1, AC006449.2, CMPK1, DOCK10, MAN1A1, LTBP2, MAP4, APCDD1L, ITPRIPL2,
CDK2AP1, SLC9D1, SEC61A1, CIZ1, INF2, CAV1, PTPN12, WNT5B, TMEM200A, CTDNEP1, TGOLN2, PDCD6IP, ADGRE5, MDFIC, CDC50A, SERPINB8, MGLL, TUBB6, ADGRL4, ITGA2, VASN, AOX1, ZFP91, NAGS, CAP1,
MTMR6, MMP1, YKT6, ZMYND11, SELENON, TM9SF3, FRMD3, GDNF, ESM1, ZYX, RAB6A, SYNJ2, DCBLD1, POGLUT3, RELA, TBX21, SNX9, SLC7A1, MEF2D, INSC, HAS2, BCL2L2, CCN1, BCL9L, SMAD7,
ELK1, TRNP1, PIEZO1, ZDHHC5, OPCML, ASAP2, KLF6, SLC25A43, CDYL2, TEAD1, ARHGAP23, SEC24D, CDC27, VEGFC, HMGA1, NFIX, TFE3, C2CD2, IL36R, TNS1, AQP9, CSPG4, SURF4, TMBIM1, TIPE3,
FCHSD2, GLUL, ESYT2, TATDN2, RTL9, HTRA1, CYB5R3, SYDE1, MMP2, AHNAK, SHCBP1, RAB7A, CHST3, EVC, IL13RA1, LPXN, ABHD2, LRP10, RASA1, STEAP1, CRTC2, MYO10, TEX261, SLC9A1, KDM1B,
IRAK1, UBE3C, ABR, WASL, CD276, UBASH3B, WIZ, JAK1, RAP1A, PPP2R3A, CLIC4, AC255361.1, NTM, ITPRID2, CTSZ, TICAM1, DNMBP, SYNCRIP, GNA11, KIFC3, PTP4A1, SLC17A9, HNRNPUL2, PI4K2B, POFUT1
